Organism: Mus musculus
Source: Alliance of Genome Resources disease annotations
Evidence codes: IEA electronic annotation; TAS traceable author statement

Associated genes (1):
- Aaas (achalasia, adrenocortical insufficiency, alacrimia): implicated via orthology, IEA based on AAAS (Hsa)

Shown not to apply (1):
- Aaas : not implicated, TAS (Aaas<tm1Ahue>) PMID:16479006

Disease: triple-A syndrome
A syndrome characterized by achalasia, adrenal insufficiency and alacrima and has material basis in mutations in the AAAS gene that encodes ALADIN within the nuclear envelope and results in dysfunction of the autonomic nervous system.
Identifier: DOID:0050602
Synonyms: AAAS; AAAS-RELATED CONDITION; AAAS-RELATED DISORDERS; AAA syndrome; ACHALASIA-ADDISONIANISM-ALACRIMA (TRIPLE-A) SYNDROME; achalasia-addisonianism-alacrima syndrome
Parent terms: is a autosomal recessive disease; is a syndrome; is a Adrenal Insufficiency; is a achalasia
